Organism: Homo sapiens
Source: Harmonizome dataset JASPAR Predicted Human Transcription Factor Targets 2025
Set type: transcription factor
Association: target gene-transcription factor associations predicted using known transcription factor binding site motifs
Measurement: association by computational motif search

Genes (2500):
SLC39A13-AS1, BAIAP2L1, H4C15, NME8, SERPINF2, ANO7, DMRTC1, PLXNB2, ENPP6, TESMIN, NAA38, GRIK5, TSPYL2, PPAN-P2RY11, FOXA2, UBE2L5, CNIH3, IQUB, LMBR1, CNRIP1, CHD3, PHF7, SLCO2B1, NPRL3, RNFT2,
MAGEL2, LHFPL3, SLC8A2, NOC2L, KLHL17, TSHZ3, SPRING1, LINC02893, PPP2R5C, WWC3, TRAPPC9, LRP5, TSPY10, CAMK2N1, R3HDM4, MSRB2, UCMA, PRKD2, SHANK1, IGLON5, ZCCHC10, PEMT, UPP2, ZFPM1, NLRP4,
NOVA2, DNAJC5, SHISA7, PRKCA, ACVR1, FOXK1, SMG1, CLN3, FAM131B, LTBP3, ZNF579, H3C7, ZNF395, CHRNG, ZFP41, IL3RA, MPP3, ULK1, TMEM240, KCNH8, MAMDC2, CMBL, KSR2, TMEM164, GAREM2,
SCN4B, SRMS, B4GALT5, APCDD1, MAP1S, CYP4F11, MRGPRE, AZIN2, ERG, PBX2, PDE8B, ADCY8, COL13A1, PPP2R5E, PLPP2, GCGR, AMMECR1L, CAMK1D, MEIS3, FA2H, CSNK2A2, ARRDC1, NPAS2, SH3PXD2A, SCGB3A1,
MAP3K15, BSG, SLC38A1, GNG8, BHLHA15, WDR45B, H3C13, MYPOP, MDGA2, SEPSECS, SEMA4D, XPNPEP2, AIF1L, SLC24A3, NOVA1, ATXN2, ZNRF3, KCNQ2, PABIR2, CNOT6, RORA, CTCFL, STK24, ACOXL, HS3ST5,
CCDC92B, GSDMD, EMX2, CADM4, SND1, SRRM5, RBPMS2, IRX5, LRP12, KRTAP5-2, PIANP, PDE9A, CPTP, PKN1, KRTAP10-2, MAGEC1, KDELR2, PPP2R3B, SPPL2A, GAL3ST3, LRRC4B, CD200, LIF, FBXO41, TMEM179,
MLST8, GDNF, TRIP6, INPP5F, NPDC1, STON1-GTF2A1L, CD177, C1QTNF5, ECD, DGKA, CLIP3, INSYN2A, SLC7A6, COLEC11, SUMO2, TTLL10, SCUBE3, PDE1B, OTOP3, SLC16A2, SIGLEC15, KRTAP10-5, PPP1R12C, BRD1, EFS,
ZNF347, CHMP1A, SPATA33, NLRP3, TSC22D1, PARD3, CCDC110, ZNF574, SLC6A8, TBC1D5, CDH24, KLF16, HIP1R, SKAP1, EPS15, KRTAP10-6, KREMEN2, INTS11, MMP28, KRTAP5-7, KRTAP2-2, DLGAP3, LRIG1, GRTP1, JAG1,
IDNK, GALNT15, FOXF2, POLR1D, PHF21A, ZIC5, CPNE5, FBN3, ALMS1, IGF2BP2, CLSTN1, HPSE, KLK1, CACNG4, ENAH, SALL3, TEX9, ZNF160, H2AC11, MAN1A2, KRTAP10-3, KALRN, BRMS1L, DMTN, NPHP3,
EEIG1, PTF1A, LPCAT1, AURKAIP1, AK1, H1-0, DVL1, PRICKLE4, HIF3A, NTNG2, GDF6, KCNJ10, PPP2R3A, HID1, ERC2, UNC13D, EPHB4, KRT8, ZMYM2, EGFL7, SPINK2, DNPEP, NR1D2, GRSF1, FBXL4,
PCDH10, AGRN, SH3GLB2, CYP26B1, STPG4, HNRNPF, TK1, AFMID, SAE1, FAM47A, POU4F2, RAI2, POU3F2, KAT6A, EPHX3, ZDHHC14, UBR5, ASTN1, HECA, SPAM1, TRIM17, CNNM4, SMG6, CRB2, ENO2,
FCHSD2, STK39, FAM25G, RIMS4, ZSWIM4, SH3PXD2B, TIAL1, UNC80, SYT2, MBOAT1, PAH, BCAM, KDSR, PIKFYVE, SNRNP25, PJA1, MANF, MAJIN, HLA-A, PIGU, GRID1, ZNF521, BACE2, SPATA6, DOCK3,
XRCC1, ITIH3, EML3, IL17RA, USP34, GAS6, CCBE1, ATP8B3, LDB2, CACNB4, KRTAP10-1, CCNI, LGALS12, MLLT6, LGALS7B, MGAT5B, SMAD2, GRHL1, TEAD3, PLEKHM1, PKMYT1, TUT4, GSG1L, BRINP1, RASIP1,
FLT3, FOXI1, WDR24, JAKMIP1, SHOX2, ING3, TPTEP2-CSNK1E, SMURF1, LHX4, QTGAL, ZFP36L2, KCTD15, ITM2C, OSGIN1, TERT, EGLN1, PURG, WRN, ALPK3, NANOS2, RNF208, CD99, ZNF57, MYL6, HLA-F,
ARHGEF1, SLCO3A1, BRWD3, RGS11, MLLT1, STEAP1, SDC3, AKT3, FMNL3, ETF1, RERE, FOXH1, PPP1R16A, MRPL41, DEAF1, ZNF827, TBC1D9, UVSSA, DNAJB5, IFNL3, CNTNAP2, TBKBP1, MARCHF4, COBL, SBNO2,
BEND7, CACNA2D4, NLRP11, FBXL17, PTPRA, LCN12, KANK2, POM121L12, RABAC1, RTL5, ADAMTS7, DCTN5, ADAM19, PTPRH, FZD7, LRRC38, S100A13, PRDM11, DLG5, MTMR4, SEC14L3, PTPN14, LEPROT, PKD2L1, KLK6,
GNG14, NECAB2, FLII, SKIDA1, JPH4, NSMF, ODAD1, NECTIN4, RNF175, CCDC154, AFG3L2, NSD3, LIM2, PDLIM7, LRCH4, DPF1, NHSL2, AIFM2, SPRED2, CSMD1, CHST3, DOCK5, GFY, TXN2, DUSP9,
NUBP2, PPTC7, CHST5, KCNK9, CACNA1B, SERPINE1, MOGAT3, FAM110A, CDK9, SLIT3, BMP1, UQCRFS1, ELAPOR2, ZNF212, KCNAB3, GIPC3, SPATA1, KIF1C, MRPL23, DIP2A, GJC2, WDFY1, CT45A8, CRKL, GPRIN1,
RAB5C, CSRP2, CNFN, CDK4, KCNH3, STX16, HCN2, NCKAP5L, EIF3A, COMMD3-BMI1, GLIPR2, PRLHR, PRKCQ, DOK7, CHRM4, ANKRD52, CRHR1, PNPLA6, EMC6, ZC3H4, LIAT1, ZNF641, TPSB2, SMIM44, ZBTB7B,
CAMK2G, TTC24, NXT2, MYMK, HS3ST1, PLEKHN1, ELFN1, GALP, CHSY3, ARHGAP10, UBE2R2, MTMR9, TSPAN31, THEM6, ATP6V0A1, IGF2BP3, MYBL2, EBF4, GSDME, ADAMTS9, ZNHIT1, MMD, CUL7, ZDHHC17, COL1A2,
SH3RF1, APOC2, KPNA3, PHKA2, CADPS2, FANCA, SUCLG2, ANGPTL8, TRIM71, MAP3K7, DGAT2, BRICD5, TBC1D22A, SCX, GHDC, INPP5E, TEKT1, ERBB3, VTI1B, KLHL32, QPRT, CLBA1, CD8A, SEMA6C, SELENOM,
NKRF, PIGZ, WBP1L, KRT7, SPNS1, ABCA3, FBXL6, LMTK1, CDH23, ATP6V1B1, JAZF1, NRTN, TNFRSF9, PGAM4, IDH3A, CARD14, APOO, COPG2, NETO1, KLK14, FAM120C, GOLGA6L7, RASA3, LHX9, NR6A1,
ADAMTS3, GRAMD4, HOOK2, CTRB2, SMIM29, LNX2, RNF7, TRABD2B, PALB2, SRR, AMIGO1, COL5A1, GLTP, CENPS-CORT, AKAIN1, RCAN3, CHRDL2, TELO2, ZNF7, SEMA4A, CRTC1, BEAN1, NRAS, CYB5R1, EEA1,
JMJD1C, MAP3K21, GABBR1, MSX1, FAM193B, KCNMA1, PAX8, MED12, SF1, SHISA5, HAUS1, ATP5F1A, GPR27, MRPL4, TFAP4, KCNQ1, PYDC1, NKX3-1, TDRD10, SHE, ADRB1, FLYWCH2, TNFRSF1B, SLC12A7, STK38,
EMP3, ACAP2, MECOM, CRTAC1, ZBTB12, S100A14, SPRN, PACC1, UPK3B, PDCD7, B3GAT1, ZBED5, KCNK7, OPN1LW, HOOK3, LIME1, S100A9, PTPRF, UBXN7, USP25, ALOX12B, PDE4C, FYN, WIF1, SCNN1G,
GSR, MOGAT2, FAM47E-STBD1, FAXC, FBRS, ADAP2, REV3L, CAPZB, SYCE3, PRRT2, ENTREP3, TLCD2, GOLGA6L2, USH1G, NCF4, ST20-MTHFS, SLC52A2, HMGCL, BCL11A, PDGFB, NUTM2E, PRDM16, GRK5, PTPRJ, ZNF319,
HOXC13, RPRML, UNC5D, F12, TTLL8, BCL2, AVPR1B, ACSL4, FOXC1, TRIL, PRKCSH, GPR157, ZNF142, HOMER3, SGK3, POLR2H, ASTN2, CDPF1, ZMIZ1, LARGE1, TMEM116, FBXL15, MAP2K3, DGCR6L, MPPED2,
FAIM2, SOS1, ABCB9, GAB4, SEPTIN1, MAX, CCNO, PIP4P2, PSCA, KISS1R, NYX, FABP6, TPGS1, SMIM38, ARL6IP4, MSRB3, TRMT6, EVC2, POLI, CDH15, PDCL, MYH14, ZMAT3, GJD3, LTC4S,
HRURF, NPPC, MARCHF3, CYP26C1, GNB3, RAB28, RGS17, KIF20B, LYPD4, RNF111, POU2F1, EOLA2, KCNK15, RANBP9, PLD5, TANC1, VSTM2B, INPPL1, EZR, DMRTC2, SDCCAG8, PDZD4, TMEM88, PIP4K2B, VIPAS39,
FAM221B, TMEM163, FAM163A, SAMTOR, KRTAP5-11, FOLR3, CALHM2, LHFPL5, TMEM263, MEIS2, ARSA, CARD19, AGO2, ZNF48, MAPK8IP3, SEZ6L2, SH3BGRL, DBX2, CYP24A1, KCNK12, PXDNL, ACTR6, CD7, ADAMTS2, PTCHD1,
ASMT, MAPK8IP1, BMP7, TMED2, FZR1, BRAT1, PIWIL1, NMI, RFX3, ANKRD44, FZD9, SECISBP2L, COL16A1, HMX1, CEP170, CATSPERG, CHEK2, GNA14, POLR3K, FAM228B, NPAT, ATM, TMEM47, CORO1B, PSPN,
CIB2, PAPPA, TRIB1, CSF2RA, MLXIPL, ZDHHC11B, PCYT2, CELSR2, TRAPPC4, RPS25, CYS1, ASCL1, GOLGA6L6, GOLGA6L1, EMX1, CPSF4L, PPDPF, ITGB3, PGRMC1, PTPRD, GPATCH1, BOLA2B, SLC23A3, MKRN1, ADPRS,
ST14, LSM14B, HAPLN4, OR10Q1, DIRAS1, OAZ2, PRR3, CWH43, FZD2, ZBTB34, PRTG, TEFM, SSTR3, PRRT1B, PLAGL2, ZNF616, NCOR2, YARS1, UST, RPS6KL1, ARID3C, DNAJC13, KCNB2, IRX1, HAP1,
OXER1, RTEL1, CARD11, SOAT2, CPNE1, CDK2, PLEKHH3, STX1A, RINL, LMNTD2, SAMD14, GATA5, SEPTIN10, DMPK, ICOSLG, SOWAHC, PRR18, KLF11, YPEL4, SCNN1B, ZC3H12C, EMILIN2, NYNRIN, ZNF593OS, DOC2B,
GALR1, NTHL1, GUCY1A2, CALB2, TPBGL, UNC119, TYROBP, USP27X, SMAGP, NUDT21, TMEFF2, CCDC9B, AHCTF1, XPO5, EOGT, PHETA1, TRH, TTC7B, VGF, SH3BP2, IL23A, GPNMB, ZNF496, ARHGAP1, CLEC2L,
ARRB2, VENTX, TMEM255B, KIAA0930, ELANE, OPRK1, VSIG10L, GOLGA2, SMIM22, SEPTIN12, TNRC6C, ARL9, SAPCD2, NEDD4, SATB1, DNAJC22, CSE1L, MOSPD3, PLAAT5, XKR7, PLCXD1, CHLSN, GRIP2, TNNI3, NBEAL2,
ROCK1, NUP98, DMBX1, ACKR4, EDN2, PFKL, NANOS3, HLA-DOA, SLC66A1, FAXDC2, NOTCH1, NECTIN2, EIF4G3, CD2BP2, CRTC3, ABHD16B, LRRC15, CLEC1A, SMPD1, PPP3CC, PTPRN2, FREM2, NPY2R, GDF15, ITM2A,
VIL1, CXCL16, IFI27L2, HPCA, TRAPPC14, DSC3, CARD16, ARPC4-TTLL3, TCEAL9, STUB1, TTBK1, HLA-DRB3, NDRG2, ZBTB25, CAVIN1, EIF4ENIF1, USP32, TMEM132C, DYDC1, PLEKHA2, MYCBP2, TRIM21, ELOVL5, TESK2, FIBP,
SSH2, KRTAP5-1, ZNF101, QARS1, KIFC2, FOXRED1, SRPRA, PRSS22, KEL, MSL1, ASF1B, CPNE2, CAMTA2, SERTAD2, GPR26, CLASP1, ASPNAT, CASK, PABPC4, NPY4R2, SLC38A3, UTF1, ZNF280D, DLL4, PADI2,
CPXM1, IFFO1, H2AX, CDHR3, FXYD6-FXYD2, ATP2A3, CUTA, ABITRAM, C8G, FBXW5, MCUR1, KIF5B, POU4F3, NANOS1, PRAME, PHOSPHO1, NHSL1, ZBTB21, FBXL16, ELAVL1, DGKH, RNASE7, METTL21A, ZSCAN18, TNFRSF4,
KLHL29, RNASE3, VGLL3, CYP7B1, CSNK1G2, HOXD13, GSDMA, MCAT, SLC18A3, ZSWIM9, TAX1BP3, NCOA4, ADGRE3, KIF7, PAPSS1, PRTFDC1, CD37, USP48, PRMT6, ANP32A, RGS10, ACTR1B, ENTPD5, VAT1L, SAFB2,
ALK, ETHE1, MRPL40, MIER1, DNAI4, PCDH7, MSANTD5, RAB5A, CTAG1A, ZP4, AMOT, PIP5K1C, CMTR2, ATP6V0C, CA10, INSR, PHGDH, RBPMS, RAB6B, ACTN4, VPS37C, SYNJ2, SLC38A7, PTBP1, ZNF841,
ZNF432, HADHA, TDRD9, GOLGA8G, CLCNKA, TOP1MT, EPHA2, YIF1A, NDUFAF8, MOCOS, TTF2, PCSK5, ADGRL3, CANT1, RENBP, PTPN9, PDGFA, MAGEB17, RIIAD1, COX7A1, SEMA5B, PXDN, RIPK2, SMARCC2, ABCB10,
ERICH4, GLRX3, MAGI1, ARFGEF1, GRIFIN, CTDSP2, DBNDD2, INSYN1, FAM236C, POMC, BEX4, STRADA, KLHL35, TEPSIN, SLC6A14, ELOVL1, PLXNC1, HIC1, SIRT1, SLC25A47, GOLGA6L26, EFCAB6, NR1H2, USP5, CREB1,
RRP12, ANO10, ZNF865, TSTD1, CCDC200, TMEM121B, CD99L2, CNTNAP1, GIGYF2, GAB2, IRAK1, SYDE1, DENND1B, ACTG2, SCO2, FURIN, TSPAN10, ANKFY1, FXYD4, UBTD2, SLC48A1, PLCD3, TBC1D10B, RAB1A, SLC61A1,
ATG12, IFT22, HLA-G, SETD1B, ACSBG1, RAB3GAP2, RGS9BP, CORIN, KCNQ3, LCA5L, TMEM238L, PODNL1, HOXD3, TUBG1, RBCK1, PKM, PSMD2, ROBO2, RAPGEF2, CFAP43, BMPR2, TSC2, FOXE3, SACK1G, OSER1,
PRR14, ZNF564, ZDHHC7, MAP3K3, CREB3L1, IRGC, TGFB1, OTC, RAB13, TIMM17A, AUTS2, WDR35, ZFAND5, KLK12, DOCK7, IGLL1, FBXO11, SERTAD4, ZNF385A, MYO1E, ZBTB44, RUNX1, ACTN3, LIN28A, SCN5A,
GOLGA6L24, PHKB, CNOT4, DNAJB12, INAFM1, SEMA6D, AQP5, IL10RA, ANO1, SMARCD3, COX5A, CDH4, WNK4, PMEPA1, FAM174C, ZNF695, NRBP2, WDR55, ECM1, KCNG4, B9D1, IL31, MYO7A, TUBB4A, HCK,
PIERCE1, B4GALT1, ARMCX4, NCOA3, DLX5, LACRT, POLH, OGFOD1, ADAMTS19, SKIL, GNA13, MBTD1, MFNG, SEPTIN8, DENR, MYBL1, CSPG4, VGLL2, SYT17, ASCL2, CCDC183, MOXD1, STARD6, BACE1, MARK1,
GRK3, VPS72, INAFM2, ELOVL7, TRAF6, RAG1, TESK1, LY6G6F, SEC63, UGCG, TMEM178B, GOLGA8R, RASGRP2, ADAM11, DNALI1, IGFLR1, GDPD3, METAP1, ARHGEF5, THSD7B, PRCD, GTF2IRD2B, CALCR, OR6B2, MAP4,
ACBD4, TINAGL1, RAB6A, AP1B1, WWC2, PAWR, ABI2, MTFMT, UACA, SLC30A5, LCE2B, POFUT1, SOCS3, KCNV1, ZNF280C, SLC41A1, PGAP1, RAB41, SOCS6, SFPQ, NACC2, TYRO3, ELF4, YIPF6, ENTREP2,
SLC43A1, STAT5A, FMN1, SNX6, KRTDAP, LRBA, ANKRD18B, CCDC88C, CMTM4, ZNF672, AP1M2, KCNIP3, PTMS, LCE3A, GRB14, GJD2, KDM6B, CMYA5, CLIC1, GOLGA8K, CSH2, CSH1, UCN2, PRSS21, ACTC1,
MCIDAS, RGMA, PPIL2, ADGRE1, NKX6-3, CHAMP1, SMOX, SYT10, ZAP70, PPP4C, BCS1L, MST1R, MRPL30, SLC2A4RG, DGKK, GPR152, CABP4, SFT2D3, ZNF511-PRAP1, AKR7A2, PWWP2B, PARP9, PGAP2, COL7A1, FBXO39,
DLG1, PPP1R3G, ZNF70, NKX2-6, CCL17, WHRN, LOXL4, CA5A, ABCC8, TMEM31, GEMIN4, RFLNA, KLHDC7B, CREB3L4, LCE3E, SURF1, MACF1, MFSD6L, NHLRC1, KCNH4, BARD1, GARNL3, TMEM276, CIMIP2B, AKAP9,
CTPS2, TPK1, SYPL1, GPR75-ASB3, LBHD2, WT1, INTS1, KCNN3, AGFG2, CSTB, GPX1, APLF, CRHR2, SCD5, MUSK, PCGF5, CEACAM18, TCEA1, LNX1, EBPL, KCNJ12, ADRB3, NUDT22, MMP11, TYR,
CEACAM5, AP5B1, KIDINS220, DBNDD1, SRSF12, LCNL1, PRR23A, LOXL1, ZNF260, MED14, LRRC36, GRK2, CERK, C2CD4C, SLC22A6, EIF3G, SNTG2, CD72, UBC, TNS1-AS1, DCAF11, RAB43, GDE1, CLEC4D, TOP3A,
FGD4, SBNO1, XPO6, PLPPR3, ARSD, PPP3R2, PTGES, ITGB1BP1, APOA2, PTPRU, XPR1, ZNF341, ROM1, MXD4, CISD3, RNF135, TNFRSF21, TMPRSS13, LNPEP, TMEM143, TTC22, PPIE, TEX261, MESP2, F8A1,
F8A2, PPP3CA, ENPP1, RNF222, XKR6, CD163L1, PDGFC, ADAMTSL5, FBLN5, OTOP1, ELOVL4, MMP19, OGDHL, KRTAP17-1, KLRG2, ENTPD2, SLC6A20, TMEM221, ATXN7L1, FAM171A2, CCDC102A, FNDC10, APBB1, SLC45A4, SLC2A10,
DNAH17, SOX1, GPR101, TCAP, DRD4, SPMIP4, LRRC25, SRPK3, RAB31, FOSL2, SETBP1, DENND5A, MSI1, BMP8B, PRRG3, STKLD1, GALNT2, ALDOB, ARHGAP22, PDE2A, GLS2, PLEKHF1, SLC25A34, STOM, MBLAC2,
MTRES1, RHPN1, CTSB, CIMAP1A, YJU2, SLC23A1, HSP90AA1, CYP8B1, ZCWPW2, C1QL1, TNS2, NEDD4L, FUT3, STRN3, BBOF1, HNRNPLL, IL9R, EGR2, PUS1, CCDC116, PCK2, CCDC112, HBQ1, ALOX12, TSNAXIP1,
RANBP10, LSR, ZNF467, LRTM2, LDLR, PAX3, RFX4, PIP4K2A, SLURP2, ITGA3, DOCK9, DHX34, RPP40, CD68, UTP11, PABPN1, CUEDC1, APOBR, ZNF860, FRMPD1, ABT1, BAIAP3, AADACL3, CDAN1, KLK8,
MXRA7, CAV3, TBC1D9B, ALDH9A1, SEPHS1, PATZ1, SLC35G6, APOBEC3D, ZNF783, TBX3, SYT8, FNTA, COL22A1, NBPF3, NT5DC4, PLCD1, LHB, LMO1, STXBP1, RPS9, SEC61A2, SYDE2, NIBAN2, UTP18, GNA12,
CRYZ, TYW3, KCND1, ST8SIA2, SLIT2, RUNDC3A, ASPHD1, PACSIN1, TARP, PPP1R15A, REPS1, USHBP1, TSPOAP1, CPLX3, ZER1, BPIFB1, EVA1B, APOBEC3F, ZNF541, KRTAP5-4, DUSP16, RFFL, MRPS6, PEX2, GPC1,
UNC93A, ZBTB18, ANKS1B, LHX1, CCKBR, PCDH12, BEST2, SAMD5, ARPC2, KARS1, RNF112, RBFOX2, THNSL1, CEP72, LAG3, RCAN2, RCN3, ESYT3, ACTA1, USP46, KLHDC4, ST3GAL1, SLC22A14, CDCA2, LOC102724560,
CEP250, KLK13, PLAAT2, CLCF1, GGTLC2, SULT1C4, UBE2E1, ALX1, ARHGEF16, OR5C1, VILL, IL22RA1, TSLIG3C, TG, CLDN19, RLF, OLFML2B, CHIT1, KCNN1, SNRPA, MYADML2, KLHL40, ITPR1, NELFB, SDCBP2,
GALNT18, TP73, CCNP, UROC1, NFAM1, ZNRF4, SCTR, FOXO4, SLC9A3, RNF32, PTEN, GCHFR, NEFL, AHCYL2, CPLANE2, FRMD1, HDAC5, SH2D2A, GID8, PLPBP, RPGR, EFNA2, CLTRN, CISH, MPZ,
THSD7A, WSB2, NAPB, ERLN, TTLL11, ZFYVE28, SPDYE18, RRP8, ILK, PHIP, CDHR5, CARNS1, BBLN, TRMU, UGT3A2, C1GALT1C1, SMARCB1, VAMP7, VCPIP1, FBXL20, MAVS, GOLGA6L10, LCE3D, CPLX2, DCD,
SYP, SYCP2, MMP12, FIS1, DEFB115, ADAMTS1, INTS5, MAPKAPK3, GZMH, PSG4, GPR132, GJB4, TBC1D2B, SH2D7, PPP1CA, MAZ, CBX7, HTR1B, PROSER3, RBFOX1, HSPB6, EXTL2, RBP1, MCF2L, EEF1D,
TP53INP1, TSPAN9, ALKAL1, CLEC11A, LMBR1L, PPP1R18, TMCC3, CYBA, ENTHD1, ESAM, KLRD1, EML4, AQP3, RIBC2, SMC1B, OR2W1, PRDM5, NCDN, ARPC3, FNDC11, MCRIP2, PRPH2, TTC39A, FIBCD1, TOP1,
ERLIN2, OR11A1, LY6G6C, CACNA2D1, PLA2R1, UBOX5, BRK1, SLC68A1, CCDC78, PARP11, TMEM239, SPOUT1, PPP1R14C, CFAP99, SNAPC2, ZNF45, CST11, GIGYF1, ZNF703, PCDH17, TARDBP, RAN, D2HGDH, NEUROG1, P3H2,
APOBEC3G, TMEM253, FBXW7, CADPS, HNRNPAB, HERC2, SMURF2, OR4D1, ACOT7, GPSM1, BCORL1, TRIM72, HIVEP3, CSRP1, EIF2AK4, FBXW11, NOG, RNF121, GIMAP5, SEMA3F, AXDND1, CITED1, PNN, SYNGR3, SPATA31C2,
SLC25A35, RND1, ISG20L2, AMHR2, SLC35E4, TSPY2, SERPINE2, CCNE1, RAET1L, EMC3, HNRNPA0, PROCA1, C1QC, NKPD1, ROBO4, PSORS1C2, APOA1, OR1N1, TUB, PRKCG, NAA30, NUP155, CACNG6, OPCML, DNAJC4,
NR5A1, ACVR1B, SERPINA1, GABPB1, KMT5A, CDH2, MB21D2, CAVIN3, SLC22A25, KCNK13, KCNC3, TAC1, MMAB, PLD4, FRYL, ANKDD1A, C1D, ANKRD17, DUSP7, NAAA, RREB1, GPR176, SRCIN1, LRIT1, CLCN2,
ZBTB24, HIPK2, APOL1, RUNDC1, WFDC9, PKNOX2, NKAIN1, WDR1, GSE1, PAX1, SNX21, ANKRD27, FZD10, NOL7, CERCAM, PLD2, GNL1, KITLG, NAPSA, UTRN, KAT2B, NKX1-1, MMACHC, IGFBP5, PTGIS,
MATCAP1, ATP13A4, CDC25C, SLC66A2, DNAJC30, BUD23, TTC3, PIGP, PHTF1, SESTD1, PSMC3IP, NPPB, ATP5PD, MXRA5, HMHB1, PCDHA6, DOCK6, PSD3, CDK5, ZFP36L1, SDR16C5, EPB41L2, SYSRN, PLA2G12B, DENND3,
PI4K2B, TMIE, TRMT61A, CHST6, NPC2, DIPK1C, ONECUT3, CIROZ, SFRP2, CGN, LAMA5, GNB2, TAF10, ATP2B1, ERAS, VWA5B2, TIMELESS, SFTPA2, EYA3, ARHGAP42, CILP, IL12RB1, PIK3C2A, NUCB2, ERGIC3,
ARPIN-AP3S2, REXO2, KIF13B, CHD6, SLC5A2, FASN, MESP1, AJAP1, ANKRD33B, ZYX, CLPTM1, TSPAN1, PLCG1, CD79A, SNX33, DLGAP4, ZC3H12B, THUMPD2, ZNF367, SGSH, ZMYND19, LMAN1, SLC6A1, PLEKHH2, CCR3,
ADCK5, FEV, KCNK1, PPP6R1, CCN2, EIF1AD, TOB2, VWCE, DNAAF11, SSBP2, MGAT4D, FBXL18, SPATA46, SULT1A2, RABL6, CIBAR2, RAB15, GK, CCT8L2, ZNFX1, ACYP1, KHDRBS3, PDZD7, ZBTB43, MAB21L2,
DCHS2, LRP8, PCDHA4, SLC12A9, NPB, TAF2, ITGB4, GNA15, ANKRD35, NFU1, NUDT19, PROC, IGFL1, NXN, MAPK10, GNG5, ARMCX5-GPRASP2, KATNA1, UBAC1, ALDOC, PTH2, LAP3, ANKRD65, EFNA5, MCM9,
PDPK1, NUTF2, KCNAB2, PIAS3, MID1IP1, ZNF618, SNX25, ADCY2, RASA4, RASA4B, SYNGR4, CUL3, UBE2G1, SCAF8, POLE, HSPE1-MOB4, PRSS8, PTRH1, ATP2B4, AHNAK2, P2RX1, KRTAP11-1, SLC9B1, SLC12A2, PRR29,
CD22, CPLANE1, SMIM15, PCIF1, WAPL, TMEM276-ZFTRAF1, KLHL27, FAAP20, NHLRC3, TAS1R2, CPSF3, DOCK2, MED15, MARVELD1, MTA1, STAC2, STAB1, CRYGN, GBGT1, AKR1B10, GNAQ, POPDC1, MYB, MAPK11, PERP,
ITPRIP, RNF170, NR2F6, METRNL, PRSS36, MRPS22, GPR75, KCNH6, HAPLN3, FAM20A, ACO2, PLIN4, QSOX1, UBE2J2, KIF12, CT45A7, ANKRD13B, IL17C, ERFE, PEX10, EPX, LRRC3B, UGGT2, ANKH, MAGI2,
INPP5D, KIAA1549, LRRTM1, NRIP1, CYB561D1, ATP1A2, ZCCHC14, LIX1L, HOMER1, GLUL, MAPKAP1, FAM246C, NXPH3, SIGIRR, SHOX, TESC, AHCY, SEC14L2, SYT12, CPT1C, NECTIN3, SLC25A23, ABTB1, CDK13, VASP,
PABIR3, SLC25A13, UBR4, VWA7, SUSD4, NIN, NPAS3, SLC66A3, AFTPH, FBXW9, ACTN1, GFUS, SLC19A2, GALNTL6, ACRBP, MPPE1, ARAP3, REXO1, VPS35, ORC6, PLA2G10, CNTNAP5, ABHD17A, SLFN13, SMIM14,
MCM7, OVCA2, OTUD4, SHC2, MRI1, MYO15A, ARF6, GEMIN8, SOCS4, CAMTA1, OTOP2, SPATA31A3, STRN, DNAJC1, B3GAT2, C1QL3, PIAS4, CMC4, B3GNT7, CHCHD10, NKX2-2, CCDC25, SLC13A5, SYNDIG1L, SIX5,
WNT9A, ACTL6B, KCNK3, INSRR, RSAD2, FAT1, PDCD1, TMED7-TICAM2, B3GLCT, HPDL, VPS37D, PPP1R14B, SLC4A7, EDRF1, FOXP1, ADRA2B, MLF2, GABRD, CFAP276, PYCR1, TMCO2, HOXB2, CTHRC1, RMND5B, DENND4B,
LRRC73, NOP53, PSMD11, LYRM4, DPH5, ARL5A, ABCA7, SQSTM1, CAPNS1, FAM168A, NSUN7, DEPP1, MCM8, KSR1, NWD2, STAG2, RIC8B, PREB, ZNF517, DAAM2-AS1, TEX13C, NLGN1, CARHSP1, ZNF384, CTBS,
CHORDC1, FZD1, MATN3, CCNF, BSX, TMEM14A, SPAG4, CATSPERQ, CLTB, DEFB107A, PCSK6, ETV7, LCN10, RAB33A, TONSL, SUSD2, ADCYAP1R1, GIT2, TMEM259, LIMK1, CCNY, NGFR, SAFB, FAM131C, UBE2L6,
FKBPL, SEZ6L, PTPRK, COIL, MX1, LURAP1, FABP5, CFAP73, DOK5, UNC5C, NCCRP1, PHOX2A, DCAF12L1, PLEKHJ1, PLAU, TICAM1, CYP46A1, FAM234A, WDR53, ARNT2, HNRNPC, CEND1, SMG7, HMGN2, GALR3,
GRM6, FGD1, TWIST2, ERVV-2, FAM78B, OGFOD2, IP6K2, GAPDHS, PAX7, PANX1, EBF1, GNB4, AMPH, CD320, SLC1A2, SNRPE, NOD1, KIAA1549L, AP3D1, ACSBG2, CARNMT1, ANK1, CNPPD1, GRPEL1, LTB4R2,
DLX2, PAOX, ABHD18, ATIC, POLN, HAUS3, MSANTD1, IL17RC, CAPN11, LRRC10, PAX2, GANAB, SHC1, IFITM2, ITGA7, TCF7L1, ATP9B, ZNF746, PTAFR, MROH5, MAGED4B, GXYLT1, STAU1, OR7C2, GOT1L1,
ADGRD2, ARF1, CNBD2, PIMREG, SYTL4, AGER, HTR1F, PSME3, TMEM200B, EFEMP2, PCDHAC2, B4GALT4, GARRE1, ELOF1, CCDC88A, LZTR1, RARG, OSMR, ECSIT, ALDH3A1, HSD17B1, VSIG8, MYO3A, TRPM5, LRIF1,
XYLT1, IDH3B, TMEM171, MAGEB6, EBF2, TREML2, AGPAT2, MAGEF1, CALML6, SMIM40, LCE2A, USF3, TRMT44, CGB8, ARHGEF40, FAM120B, KCTD9, DNAI2, SLAMF8, DGKI, NHP2, SLC11A1, SELENBP1, UBE2K, HPCAL1,
GPR135, NABP2, IGFBP6, MICALL1, TMEM145, NFS1, BTBD19, NTSR1, ZNF407, RUBCN, RNF145, CALCA, CPZ, UBE2O, SYNE3, CGB3, EEF1A2, SIM2, PDS5B, TVP23A, NLRP2, ATP6V1H, PRR13, FBXO43, ZNF696,
PLK3, PASD1, MRPS2, CYSRT1, GALNT8, CD302, MAMLD1, HEXIM1, ASPDH, JOSD2, PCOLCE2, ZNF248, TP53I11, BARX2, ITPKA, SLC32A1, PDZD11, CHTOP, SETD3, KIAA1191, PNOC, HMX3, DEFB124, RNF103-CHMP3, MUC5B,
SLC18A2, INTS10, UBFD1, RDX, EARS2, COMTD1, CELSR1, SERPIND1, DYNLL1, EML2, ZDHHC20, SLC37A3, OTUD6A, SLC29A1, NDEL1, RYR3, ARPC1B, TIGD3, GPS2, C5AR2, REEP1, RTN2, WRAP73, MIDN, PTCHD3,
KIF26A, POTEF, MRPL11, PTP4A2, RAB20, ZNRF2, FOXO6, HRAS, KCNA5, LETMD1, ATL3, KRTCAP2, ERICH6B, EIF4G2, NPHS1, PTPN12, ADPRM, ZNF723, WNT8A, BORCS6, NRSN2, CENPE, SPATA31E1, CSHL1, GZMM,
KRT19, CCNK, ABTB2, DPYSL2, CCNE2, PILRA, GOLGA8O, KCNT1, TEAD4, SLC29A4, FXYD2, ARHGAP6, TAFAZZIN, NCS1, CABP7, ADA2, C1QTNF12, SETD2, ZNF699, SLC38A5, OR13J1, CETN1, DCAF12L2, CCDC59, MIF4GD,
NAA35, RRAS, RANBP3, CLSTN2, DNASE1L2, DNMT3B, ADNP, ZNF581, ZNF580, PSME2, PLA2G12A, ARHGEF17, ZFP3, OCEL1, ATP1A3, RPS6KA1, CDK12, SLPI, PEA15, SLCO5A1, ZNF281, IPMK, NDUFC1, DTX3, CSF3R,
RNF141, TRANK1, LBHD1, NPAS4, NUDT11, ANOS1, SLC22A3, PTGS2, PDZD8, DEPDC5, TAGLN2, DNPH1, WNK3, CHRNA3, ITPA, CDC50A, DIAPH1, AAMDC, PRAMEF26, UBAP2, SF3B6, STK10, TNFRSF10B, CTNND2, MYRF

Gene set: ZFP14
ZFP14 zinc finger protein.  (NCBI Entrez Gene Database, 57677)
Link: https://ncbi.nlm.nih.gov/gene/57677
